# PD218983

Organism: Homo sapiens
Source: Probes & Drugs

Targets (5):
- ALDH1A1 (aldehyde dehydrogenase 1 family member A1): biochemical pActivity 4.4
- CA2 (carbonic anhydrase 2): biochemical pActivity 6.31
- FBXO3 (F-box protein 3): biochemical pActivity 4.75
- FFP: biochemical pActivity 4.3
- TGR: biochemical pActivity 4.8
